Set: PMC4580625-pone.0138726.s006.xlsx-Immune Molecular modules-TCF7 Mod TCF7
Species: Homo sapiens
Database: Enrichr library Rummagene transcription factors
Study: PMC4580625
Set type: gene sets mined from supplementary tables of open-access papers
Resource: https://rummagene.com/

Genes (89):
- LRIG1 (leucine rich repeats and immunoglobulin like domains 1)
- CDR2 (cerebellar degeneration related protein 2)
- ENO2 (enolase 2)
- MLLT3 (MLLT3 super elongation complex subunit)
- NMT2 (N-myristoyltransferase 2)
- THEM4 (thioesterase superfamily member 4)
- TC2N (tandem C2 domains, nuclear)
- CCDC85C (coiled-coil domain containing 85C)
- CDC14A (cell division cycle 14A)
- EEIG1 (estrogen-induced osteoclastogenesis regulator 1)
- RHPN1 (rhophilin Rho GTPase binding protein 1)
- LRATD2 (LRAT domain containing 2)
- RNF157 (ring finger protein 157)
- IL7R (interleukin 7 receptor)
- CD5 (CD5 molecule)
- HPCAL4 (hippocalcin like 4)
- EPHX2 (epoxide hydrolase 2)
- OBSCN (obscurin, cytoskeletal calmodulin and titin-interacting RhoGEF)
- PIK3IP1 (phosphoinositide-3-kinase interacting protein 1)
- MID2 (midline 2)
- CCDC66 (coiled-coil domain containing 66)
- INPP4B (inositol polyphosphate-4-phosphatase type II B)
- ABCD2 (ATP binding cassette subfamily D member 2)
- DOCK9 (dedicator of cytokinesis 9)
- PLEKHB1 (pleckstrin homology domain containing B1)
- STMN3 (stathmin 3)
- MAL (mal, T cell differentiation protein (MAL blood group))
- TCEA3 (transcription elongation factor A3)
- TMEM25 (transmembrane protein 25)
- TNFRSF25 (TNF receptor superfamily member 25)
- TBC1D4 (TBC1 domain family member 4)
- CDC50B (cell division cycle 50 P4-ATPase accessory subunit B)
- ATG9B (autophagy related 9B)
- NAP1L3 (nucleosome assembly protein 1 like 3)
- NOS3 (nitric oxide synthase 3)
- TLE2 (TLE family member 2, transcriptional corepressor)
- DPP4 (dipeptidyl peptidase 4)
- FLT3LG (fms related receptor tyrosine kinase 3 ligand)
- ADAMTSL5 (ADAMTS like 5)
- HAPLN3 (hyaluronan and proteoglycan link protein 3)
- LMTK3 (lemur tail kinase 3)
- NDRG2 (NDRG family member 2)
- VSIG1 (V-set and immunoglobulin domain containing 1)
- LEF1 (lymphoid enhancer binding factor 1)
- LTBP3 (latent transforming growth factor beta binding protein 3)
- SLC22A17 (solute carrier family 22 member 17)
- PLEKHG4 (pleckstrin homology and RhoGEF domain containing G4)
- TJP3 (tight junction protein 3)
- CD28 (CD28 molecule)
- DGKA (diacylglycerol kinase alpha)
- IL11RA (interleukin 11 receptor subunit alpha)
- SIRPB1 (signal regulatory protein beta 1)
- CD6 (CD6 molecule)
- SIRPG (signal regulatory protein gamma)
- GOLGA7B (golgin A7 family member B)
- LINS1 (lines homolog 1)
- CFAP36 (cilia and flagella associated protein 36)
- HID1 (HID1 domain containing)
- ATP8B2 (ATPase phospholipid transporting 8B2)
- PPP1R3F (protein phosphatase 1 regulatory subunit 3F)
- FBXL16 (F-box and leucine rich repeat protein 16)
- APBB1 (amyloid beta precursor protein binding family B member 1)
- RCAN3 (regulator of calcineurin 3)
- HABP4 (hyaluronan binding protein 4)
- NIPAL3 (NIPA like domain containing 3)
- SATB1 (SATB homeobox 1)
- SNPH (syntaphilin)
- EDAR (ectodysplasin A receptor)
- RETREG1 (reticulophagy regulator 1)
- OXNAD1 (oxidoreductase NAD binding domain containing 1)
- GCNT4 (glucosaminyl (N-acetyl) transferase 4)
- UBASH3A (ubiquitin associated and SH3 domain containing A)
- AMIGO1 (adhesion molecule with Ig like domain 1)
- ITGA6 (integrin subunit alpha 6)
- TESPA1 (thymocyte expressed, positive selection associated 1)
- TCF7 (transcription factor 7)
- ACSL6 (acyl-CoA synthetase long chain family member 6)
- RASGRF2 (Ras protein specific guanine nucleotide releasing factor 2)
- FAM241B (family with sequence similarity 241 member B)
- PBX4 (PBX homeobox 4)
- PLCG1 (phospholipase C gamma 1)
- CD3E (CD3 epsilon subunit of T-cell receptor complex)
- CAMK4 (calcium/calmodulin dependent protein kinase IV)
- MAN1C1 (mannosidase alpha class 1C member 1)
- LDHB (lactate dehydrogenase B)
- BICDL1 (BICD family like cargo adaptor 1)
- ITK (IL2 inducible T cell kinase)
- BCL11B (BCL11 transcription factor B)
- IFT38 (intraflagellar transport 38)
